mRNA guanylyltransferase activity
Xenopus laevis, Gene Ontology annotations

Catalysis of the reaction: GTP + (5')pp-Pur-mRNA = diphosphate + G(5')ppp-Pur-mRNA; G(5')ppp-Pur-mRNA is mRNA containing a guanosine residue linked 5' through three phosphates to the 5' position of the terminal residue.

Identifier: GO:0004484
Synonyms: GTP:mRNA guanylyltransferase activity
Parent terms: is a RNA guanylyltransferase activity
Aspect: molecular function
Evidence codes: IEA electronic annotation

Genes annotated directly (1):
- rngtt.S (RNA guanylyltransferase and 5'-phosphatase S homeolog): enables, IEA
